Organism: Homo sapiens
Source: Harmonizome dataset CCLE Cell Line Gene CNV Profiles
Set type: cell line
Association: gene-cell line associations by copy number variation of gene across cell lines
Measurement: copy number variation by microarray

High copy number (328):
EXOC6B, IQCE, ASPN, WRN, TMEM51, CENPP, LINC00474, PARG, PARGP1, PAPPA, HCN1, OR51A2, NWD2, SLC16A1, LINC02249, PPWD1, CENPK, RGS7BP, TJP2, SREK1, KGD4, SREK1IP1, RNF180, LOC100272216, TRIM23,
TRAPPC13, LOC100303749, HTR1A, SLC30A5, CENPH, PIK3R1, CCNB1, SHISAL2B, CHRFAM7A, GTF2H2C_2, GTF2H2C, CCDC125, TAF9, RAD17, SGTB, CDK7, DIMT1, LRRC70, CWC27, ADAMTS6, ARRDC3-AS1, ARRDC3, SLF1, POLR3G, MBLAC2,
LYSMD3, NLN, CD180, ERBIN, KIF2A, IPO11, MIR3660, FAM81B, POU5F2, MARVELD2, TENT2, RFESD, GPR150, CETN3, MIR9-2, CCNH, MIR4280, RASA1, TMEM161B-DT, TMEM161B, MIR2277, NR2F1, NR2F1-AS1, CMYA5, COX7C,
SNORD138, SNORA47, ZBED3, AGGF1, CRHBP, LINC01554, GLRX, RHOBTB3, SPATA9, BDP1, ZNF366, ENC1, ERAP2, ERAP1, CAST, ARSK, MIR9-2HG, ELL2, RIOK2, LIX1, MTX3, THBS4, JMY, HOMER1, TSSK1B,
YTHDC2, NCRUPAR, F2R, S100Z, OTP, F2RL2, TBCA, SCAMP1, SMIM15, LHFPL2, SCARNA18, MIR3977, TMEM167A, XRCC4, LNPEP, MIR4803, MAP1B, PTCD2, MRPS27, PMCHL2, ZBED3-AS1, MIR4804, TNPO1, MCCC2, BTF3,
FOXD1, NSA2, GFM2, PCSK1, ERCC8, SKIC3, RAB9BP1, MEF2C, TSLP, KIAA0825, MIR583, SERINC5, RPS23, WDR41, PDE8B, ATG10, ZCCHC9, NBPF22P, F2RL1, ACOT12, TMEM171, BHMT, MIR5003, BHMT2, RGMB-AS1,
POLK, POC5, HAPLN1, VCAN, ANKRD34B, ZFYVE16, FAM151B, CRSP8P, LOC644936, OCLN, UTP15, ANKRA2, EPB41L4A-AS2, GCNT4, FAM169A, TMEM174, KCNN2, REEP5, AMY2A, STARD4, PART1, LINC03122, LINC01023, MCTP1, SRP19,
FER, SLC25A46, RASGRF2, DMGDH, RGMB, AP3B1, ATP6AP1L, MTRNR2L2, DHFR, ARSB, LOC100289230, CHD1, ADGRV1, CARTPT, NREP-AS1, SNORA13, EPB41L4A-AS1, FAM174A, MIER3, ELOVL7, SETD9, DCP2, CCDC112, PGGT1B, MSH3,
ZSWIM6, DDX4, LRRN3, TMEM232, ST8SIA4, ARHGEF28, FCHO2, STARD4-AS1, MAN2A1, LOC100289673, ANKRD31, NREP, EPB41L4A, DEPDC1B, NCOA7, EDIL3, LOC100133050, PJA2, IL6ST, ACTBL2, C5orf24, APC, CAMLG, DDX46, CATSPER3,
SPZ1, TXNDC15, MIR4461, PCBD2, ARB2A, CAMK4, HEXB, LOC100288637, PITX1, ACSL6, WDR36, CSF2, IL3, P4HA2, SLCO4C1, SMAD5-AS1, SLCO6A1, LOC340074, IL9, SLC25A48, SEC24A, MIR1289-2, MACROH2A1, NDUFAF2, IL31RA,
FSTL4, SSBP2, HMGCR, EIF3IP1, MAP3K1, MINAR2, FBXL17, CKMT2-AS1, CKMT2, SLC38A9, GIN1, PPIP5K2, ESM1, GZMA, ANKRD55, GPBP1, MIR3936HG, MIR3936, TMEM248, SBDS, PDLIM4, SLC22A4, FNIP1, LOC389332, RAPGEF6,
CXCL14, NEUROG1, VTRNA2-1, TGFBI, LINC02900, HSPA4, NUDT12, TIFAB, DCANP1, ASL, UBE2B, CDKL3, GUSB, ADAMTS19, VKORC1L1, MIR3661, LOC493754, IL4, CCNI2, SEPTIN8, IL13, KIF3A, FAM170A, SNORA22, MIR4633,
CCT6A2P, MIR4460, ISOC1, MAST4, PAM, STAG3L4, GZMK, PMS2P4, LINC00174, SLC22A5, IL5, LECT2, GPX8, MIR449B, MIR449A, CDC20B, MIR449C, SKP1, C5orf15, VDAC1, STAG3L2, PMS2P5, GTF2IRD2, NCF1, GTF2IRD1P1,
PPP2CA, RABGEF1, MTREX

Low copy number (725):
HSPG2, KIR2DL1, KIR2DS4, ATXN2, NPHP3-ACAD11, ACAD11, DENND2B, CTSF, LOC644172, SLC35F4, ARMH4, TPSD1, GRIK1, KIR2DL4, UGT2B15, ACACA, JAK1, TSPAN5, RAB39A, CABIN1, MIR548G, GPIHBP1, KIR3DL1, OSBPL5, DISP1,
TPTE2P1, LRRTM3, NRG3, LRR1, RPS29, RPL36AL, MGAT2, DNAAF2, LINC01599, VCPKMT, ARF6, NEMF, KLHDC2, POLE2, KLHDC1, OSTC, GAR1, RRH, KIAA0586, TIMM9, TOMM20L, DACT1, PSMA3, PITX2, ENPEP,
LINC01588, CFI, ETNPPL, EAPP, RPL34, GPR135, L3HYPDH, CFL2, DHRS7, TMX1, LINC00640, L2HGDH, LRIT3, LEF1-AS1, FERMT2, ARID4A, ACTR10, LRRC37A4P, SOS2, IGBP1P1, SPTSSA, SEC24B-AS1, TTC7B, SIX1, SIX6,
C14orf39, CCDC175, JKAMP, DMAC2L, CDKL1, MBIP, ABHD12B, PTGDR, PTGER2, PTCSC3, TXNDC16, GNPNAT1, FAM241A, AP1AR, TIFA, PPP2R3C, PSMA3-AS1, PSMA6, MIR1243, INSM2, PCNX4, ARSJ, NFKBIA, FRMD6-AS1, SNX6,
PLA2G12A, CASP6, GSKIP, ATG2B, SIX4, TRMT5, CDC50B, MAP4K5, RTRAF, NKX2-1, NKX2-8, SFTA3, NUMB, PYGL, PPM1A, TRIM9, PSEN1, BRMS1L, PAPOLA, AK7, NEUROG2, NID2, BMP4, MIR5580, ERO1A,
SMARCA5, GUSBP5, ADAM20, SEC23A, GEMIN2, RIOX1, MIR302B, MIR302A, MIR302D, MIR302C, MIR367, LARP7, SERPINA5, SERPINA13P, SERPINA12, SERPINA4, SERPINA11, SERPINA9, SYNE3, TCL1A, TCL6, TCL1B, GLRX5, SCARNA13, SNHG10,
PNN, LINC01061, SERPINA1, UGT8, MIR577, SEC24B, MIR548Y, MIR3173, DICER1, FAM177A1, MIR1973, SLC38A6, ADAM20P1, ARHGAP5-AS1, ATL1, SNORA24, NDST3, SNHG8, ANXA5, SMIM43, PP12613, PAX9, RPL10L, IL15, NOAZFP,
MMAA, C4orf51, DCAF4, GNG2, CNIH1, CGRRF1, GMFB, CDKN3, SLC25A21-AS1, MED6, LOC145474, TRAPPC6B, PRORP, TRAM1L1, RALGAPA1, ZGRF1, SERPINA3, GYPA, HHIP, HHIP-AS1, MIA2, SMIM18, LOC100288846, WDR89, SGPP1,
MAP3K9, GPR33, PCDH18, RBM25, C4orf33, QRFPR, G2E3, ERH, SLC39A9, SNORD127, PLEKHD1, FSCB, MNAT1, EXD2, USP38, SRSF5, LOC100289511, SUSD6, SLC10A1, LINC03033, ADAM21, CCDC177, DDHD1, PLK4, HSPA4L,
SLC25A31, INTU, SAV1, SSTR1, CLEC14A, JADE1, EXOSC9, CCNA2, ELMOD2, UCP1, CLGN, LOC645513, ZFYVE1, FAT4, MIR2054, LINC00520, RDH11, PIGH, ARG2, VTI1B, TBPL2, WDHD1, SOCS4, MAPK1IP1L, STYX,
PSMC6, FBXO34, LEF1, DLGAP5, METTL14, CEP170P1, SNORD56B, LGALS3, ARLN, FABP2, MYOZ2, GSC, ABCE1, ACOT6, PNMA1, GYPE, DNAL1, ACOT4, PROX2, FCF1, AREL1, RPS6KL1, DLST, YLPM1, FOS,
PGF, LINC01220, NEK9, TMED10, JDP2, MIR624, DTD2, LOC100506071, LINC01095, MFSD8, ABHD18, ZNF410, ENTPD5, PTGR2, LSM6, MIR4709, ISCA2, NPC2, MCUB, COL25A1, EIF2S1, PLEK2, PCDH10, STRN3, MIR4503,
TMEM253, BAZ1A, NAA30, AP5M1, CCDC198, NUDT6, ZC2HC1C, MLH3, EIF2B2, ACYP1, COX16, ADAM21P1, SYNJ2BP, EGLN3, DUX4L7, PRSS12, FGF2, NIN, SCOC-AS1, SCOC, TBC1D9, EGF, KTN1-AS1, KTN1, LINC00641,
RPL13AP3, MIR4308, TTC9, ALPK1, PCNX1, DICER1-AS1, TEX21P, POU4F2, IL21, BBS12, CETN4P, MIR5586, RBM23, MIR4707, AJUBA, HAUS4, PRMT5, C14orf93, SPRY1, GYPB, FBXO33, IL2, PPP2R5E, ALDH6A1, BBOF1,
MAD2L1, GPATCH2L, GPR137C, LINC01091, LINC00616, SLC7A11-AS1, OR5AU1, TMEM260, CHEK2P2, COCH, OTUD4, MIR4505, SCFD1, BBS7, C14orf132, ATP6V1D, SLC7A7, AP4S1, HEATR5A, HECTD1, SRP54, PAPLN, FRMD6-AS2, FKBP3, HIF1A-AS2,
DORIP1, ZNF219, ARHGEF40, RNASE8, RNASE7, FOXG1, LINC01551, SLC39A2, TPPP2, NDRG2, EXOC5, SYNJ2BP-COX16, ARHGAP5, NOCT, RPL34-DT, OTX2, IRF2BPL, RDH12, ATG14, SAMD4A, KLHL28, GCH1, CIPC, FREM3, CDH24,
PSMB5, CEBPE, PSMB11, GPX2, CHURC1, RAB15, FNTB, MIR4706, CHURC1-FNTB, LOC100506321, AKAP5, ZBTB25, ACOT2, METTL3, RPGRIP1, TOX4, RAB2B, SNORD8, ZBTB1, HSPA2, SUPT16H, SNORD9, PPP1R36, TNIP3, USP53,
MMP14, MRPL52, SLC7A8, OR10G3, SALL2, MTHFD1, SERTAD4BP, GTF2E2, OXA1L, REM2, ANAPC10, BLTP1, SYNDIG1L, VRTN, PRDM5, TGFB3, PDE5A, DAD1, RHOJ, SLC7A11, ABCD4, VSX2, SMAD1, RTN1, BCL2L2,
BCL2L2-PABPN1, PABPN1, PPP1R3E, HOMEZ, MIR208A, MYH7, MIR208B, SLC22A17, EFS, IL25, CMTM5, MYH6, NGDN, COQ6, FAM161B, FOXA1, GPR68, MAX, ZFP36L1, DCAF5, METTL17, SETD7, RNASE1, RNASE6, EDDM3B,
LINC00648, EDDM3A, ANKRD50, PGRMC2, PRKD1, PRPF39, RNASE2, TC2N, CATSPERB, MIR4708, ACIN1, FUT8-AS1, SEL1L, MIR4307, TTC29, MIS18BP1, ZFYVE26, ERG28, ADAD1, IFT43, LRRC74A, VASH1, SLIRP-OT1, SLIRP, HNRNPC,
SPTLC2, ALKBH1, SNW1, LARP1B, GPHB5, GALNT16, RAB33B, NOXRED1, MIR1260A, NGB, LINC01098, SLC8A3, PELI2, ZDHHC22, NDST4, FANCM, FLVCR2, SNORA11B, DGLUCY, PPP4R3A, CCDC196, TRMT61A, CKB, BAG5, COA8,
PLEKHG3, SNORA28, EIF5, ANKRD9, MIR4309, RIMS1, SYT16, SNAPC1, RNASE3, NDUFB1, LRP10, ZFYVE21, CPSF2, ATXN3, KLC1, XRCC3, ESRRB, ANGEL1, TMEM179, C14orf180, RD3L, AP1G2, THTPA, ZFHX2, JPH4,
DHRS2, BDKRB2, TOGARAM1, PABPC4L, MGARP, NDUFC1, TNFAIP2, LINC00605, GSTZ1, SAMD15, TMED8, POMT2, VIPAS39, AHSA1, GOLGA5, ESR2, ISM2, SPTB, RNF150, TMEM229B, GARIN2, SYNPO2, C14orf119, SIPA1L1, ATP5MJ,
NDNF, SYNE2, TUNAR, GOLGA6L6, GOLGA8CP, MOK, CINP, ZNF839, ABHD4, PPP1R13B-DT, TRIP11, BDKRB1, OR10G2, PPP1R13B, CHD8, MIR4710, INF2, VESTAR, ADSS1, SIVA1, ZBTB42, AKT1, DAAM1, PPP2R5C, RNU6-33P,
RNU6-34P, FRMD6, DIO2, TDRD9, EXOC3L4, COX8C, LINC00239, MOAP1, LYSET, GON7, UBR7, MIPOL1, CHGA, RNASE13, ITPK1-AS1, OR4E2, RNASE2CP, GAB1, DIO3OS, DIO3, MIR1247, SMOC1, ELF2, BATF, PALS1,
MARK3, TMEM121, DHRS4L1, LINC00645, IFI27L2, SCLT1, LINC00639, EDNRA, CLMN, PRMT9, WDR20, HSP90AA1, TECPR2, DHRS4-AS1, LINC00499, TEDC1, CRIP2, CRIP1, MTA1, TEX22, CEP170B, PLD4, AHNAK2, GPR132, CDCA4,
MIR203B, MIR203A, KIF26A, ASPG, LRFN5, LTBP2, LGMN, LINC01193, PTPN21, BTBD7, NOVA1, NBEAP1, PPP4R4, SERPINA10, OTX2-AS1, IFI27, IFI27L1, FAM181A-AS1, FAM181A, CTSG, GZMH, GZMB, CPNE6, NRL, PLEKHH1,
CMA1, CBLN3, RPS6KA5, RIPK3, CCDC197, BTBD6, PACS2, RCOR1, TMEM184C, MIR548T, SPATA7, SLC25A47, EML1, SNORD113-1, SNORD113-2, MEG8, SNORD113-6, SNORD113-5, MIR136, SNORD113-4, SNORD113-9, MIR433, MIR432, SNORD114-3, MIR127,
MIR431, MIR493, SNORD113-7, SNORD114-1, SNORD114-2, RTL1, SNORD114-6, SNORD114-5, SNORD114-4, MIR337, MIR665, MIR2392, DLK1, NUDT14, JAG2, CLBA1, ZC3H14, SLC10A7, FBLN5, NFATC4, STON2, HHIPL1, SNORA79, DPF3, AMN

Gene set: LOUNH91
disease: carcinoma, squamous cell (Cell Line Ontology, CLO_0007376)
